# CELIAC DISEASE

Organism: Homo sapiens
Source: Enrichr library GWAS Catalog 2025
Set type: genes mapped to variants associated with a trait
Resource: https://www.ebi.ac.uk/gwas

Genes (129):
ADAD1 AFF3 ANKFN1 ARHGAP31 ASCL2 ATXN2 BACH2 BAGE BLTP1 CCL21 CCR1 CCR2 CCR3 CCR4 CCR5 CCR9 CCRL2 CCT8L2 CD247 CD28 CD80 CIITA CLEC16A CLK3 CSK
CTLA4 CTSH DDX6 DOK5 EAPP ELMO1 EMX2 ETS1 FASLG FRMD4B GLB1 HCFC1 HLA-DQA1 HLA-DQB1 HOXB9 HYDIN ICOS ICOSLG IGF2 IL12A IL18R1 IL18RAP IL2 IL21 IL33R
IL36R INAVA INS IRAK1 IRF4 ITGA4 KLK15 KLK2 KLK3 KLK4 LPP LSP1 LTBR MAP3K7 MMEL1 MRPL23 MTTP NAV1 NCF2 NFIA NKAIN2 NOG OLIG3 PARK7 PFKFB3
PHLDB1 PLEK POGLUT1 POU2AF1 POU2AF3 PPP1R12B PRKCQ PRXL2B PTPN2 PTPRK PUS10 RAB11FIP2 RAC2 REL RGS1 RSPH3 RUNX3 SCHIP1 SH2B3 SLC9A4 SNX6 SOCS1 SPTSSA STAC STAT4
STK32B SYT2 SYT8 TAGAP TH THEMIS TLR7 TLR8 TMEM187 TNFAIP3 TNFRSF14 TNFRSF9 TNFSF18 TNFSF4 TNNI2 TNNT3 TPTE TREH TRMT10A TTC34 UBASH3A UBE2E3 UBE2L3 UBE2T ULK3
YDJC ZFP36L1 ZMIZ1 ZNF335
